TG(20:2n6/24:1(15Z)/22:4(7Z,10Z,13Z,16Z))
Homo sapiens, Harmonizome dataset HMDB Metabolites of Enzymes

Link: http://www.hmdb.ca/metabolites/HMDB53450
Set type: metabolite
Association: protein-metabolite associations by manual literature curation
Measurement: association by literature curation

Genes (34):
P4HB, PLB1, APOA4, APOB, SLC27A1, APOE, MGLL, LIPG, CPT2, PNLIPRP1, DGAT1, PNLIPRP2, DGAT2, CPT1B, LIPA, PNPLA4, PNPLA3, CPT1A, MTTP, MOGAT1, CES1, CETP, LIPC, CEL, LIPE,
MOGAT3, CD36, PNLIP, LPL, MOGAT2, APOA5, LIPF, APOC3, APOA1
